Gene set: ARH-77
Species: Homo sapiens
Database: Harmonizome dataset COSMIC Cell Line Gene CNV Profiles
Description: Human plasma cell leukemia cell line, established from the peripheral blood of a 33-year-old woman with IgG plasma cell leukemia; cell line is widely used as model for multiple myeloma/plasma cell leukemia, but cells are clearly EBV+ indicating that ARH-77 might be rather a normal B-lymphoblastoid cell line than a tumor cell line. (BRENDA Tissue and Enzyme Source Ontology, BTO_0002992)
Set type: cell line
Association: gene-cell line associations by copy number variation of gene across cell lines
Measurement: copy number variation by microarray

High copy number (1):
LINC02393

Low copy number (3):
FAM30A, ADAM6, ALG1L2
